Non-Neoplastic Disorder
Homo sapiens, Harmonizome dataset DisGeNET Gene-Disease Associations

Link: https://www.disgenet.org/browser/0/1/0/C1709246
Set type: disease
Association: gene-disease associations curated from genetic association studies
Measurement: genetic association by data aggregation from genome-wide association and other genetic association studies

Genes (45):
- EGFR (epidermal growth factor receptor)
- GSTP1 (glutathione S-transferase pi 1)
- MDM4 (MDM4 regulator of p53)
- S100B (S100 calcium binding protein B)
- LOX (lysyl oxidase)
- TP53 (tumor protein p53)
- FOXC2 (forkhead box C2)
- ABCC1 (ATP binding cassette subfamily C member 1 (ABCC1 blood group))
- IGF2R (insulin like growth factor 2 receptor)
- GAST (gastrin)
- GPRC5A (G protein-coupled receptor class C group 5 member A)
- CPA1 (carboxypeptidase A1)
- MED15 (mediator complex subunit 15)
- CDKN2A (cyclin dependent kinase inhibitor 2A)
- VIP (vasoactive intestinal peptide)
- RUNX3 (RUNX family transcription factor 3)
- TERF1 (telomeric repeat binding factor 1)
- SHMT2 (serine hydroxymethyltransferase 2)
- XRCC5 (X-ray repair cross complementing 5)
- S100A1 (S100 calcium binding protein A1)
- KRT81 (keratin 81)
- MSH3 (mutS homolog 3)
- CEACAM5 (CEA cell adhesion molecule 5)
- HDAC1 (histone deacetylase 1)
- TBPL1 (TATA-box binding protein like 1)
- CD44 (CD44 molecule (IN blood group))
- SLCO6A1 (solute carrier organic anion transporter family member 6A1)
- CDH1 (cadherin 1)
- TGFA (transforming growth factor alpha)
- GSTK1 (glutathione S-transferase kappa 1)
- CYP4F2 (cytochrome P450 family 4 subfamily F member 2)
- TGFB1 (transforming growth factor beta 1)
- SOX3 (SRY-box transcription factor 3)
- IL22 (interleukin 22)
- PDPN (podoplanin)
- PTGS2 (prostaglandin-endoperoxide synthase 2)
- RGN (regucalcin)
- CTNNB1 (catenin beta 1)
- EGF (epidermal growth factor)
- ERBB2 (erb-b2 receptor tyrosine kinase 2)
- CX3CR1 (C-X3-C motif chemokine receptor 1)
- TERF2 (telomeric repeat binding factor 2)
- TNFRSF8 (TNF receptor superfamily member 8)
- RARRES1 (retinoic acid receptor responder 1)
- FAS (Fas cell surface death receptor)
